paraxial mesoderm structural organization
Rattus norvegicus, Gene Ontology annotations

The process that contributes to the act of creating the structural organization of the paraxial mesoderm. This process pertains to the physical shaping of a rudimentary structure.

Identifier: GO:0048352
Synonyms: paraxial mesoderm structural organisation
Parent terms: is a mesoderm structural organization; part of paraxial mesoderm morphogenesis
Aspect: biological process
Evidence codes: ISO sequence orthology

Genes annotated directly (1):
- Bmpr1a (bone morphogenetic protein receptor type 1A): acts upstream of or within, ISO
